X-linked intellectual disability-hypotonic facies syndrome-1
Rattus norvegicus, Alliance of Genome Resources disease annotations

A syndromic X-linked intellectual disability that is characterized primarily by severely impaired intellectual development, dysmorphic facies, and a highly skewed X-inactivation pattern in carrier women and that has material basis in mutation in the ATRX gene on chromosome Xq13. This now comprises several syndromes previously reported separately, including Carpenter-Waziri syndrome, Holmes-Gang syndrome, and Smith-Fineman-Myers syndrome.

Identifier: DOID:0080982
Synonyms: Carpenter-Waziri syndrome; Chudley-Lowry-Hoar syndrome; Chudley-Lowry syndrome; Chudley mental retardation syndrome; Chudley syndrome 1; Holmes-Gang syndrome
Parent terms: is a syndromic X-linked intellectual disability; is a hypogonadism; is a Growth Disorders; is a Deafness
Evidence codes: IEA electronic annotation

Associated genes (1):
- Atrx (ATRX, chromatin remodeler): implicated via orthology, IEA based on ATRX (Hsa)
